tryptophan metabolic process
Homo sapiens, Harmonizome dataset GO Biological Process Annotations

The chemical reactions and pathways involving tryptophan, the chiral amino acid 2-amino-3-(1H-indol-3-yl)propanoic acid. (Gene Ontology, GO_0006568)

Link: http://amigo.geneontology.org/amigo/term/GO:0006568
Set type: biological process
Association: gene-biological process associations from curated gene annotations
Measurement: association by literature curation

Genes (13):
AADAT, ACMSD, AFMID, ATP7A, GCDH, HAAO, IDO1, IDO2, KMO, KYAT1, KYAT3, KYNU, TDO2
